Organism: Homo sapiens
Source: Alliance of Genome Resources disease annotations
Evidence codes: IAGP association of genotype and phenotype; IEA electronic annotation

Associated genes (3):
- PLD1 (phospholipase D1): implicated via orthology, IEA based on SPO14 (Sce) | implicated, IAGP
- PLD2 (phospholipase D2): implicated via orthology, IEA based on SPO14 (Sce)
- MTHFD1 (methylenetetrahydrofolate dehydrogenase, cyclohydrolase and formyltetrahydrofolate synthetase 1): implicated, IAGP PMID:18767138

Disease: developmental cardiac valvular defect
A physical disorder that has material basis in homozygous or compound heterozygous mutation in the PLD1 gene on chromosome 3q26.
Identifier: DOID:0080633
Synonyms: cardiac valvular dysplasia 1; CVDP1; PLD1-related condition; PLD1-RELATED DISORDERS
Parent terms: is a Cardiac Valvular Dysplasia
